GO term: cAMP binding
Species: Candida albicans SC5314
Database: Gene Ontology annotations
Description: Binding to cAMP, the nucleotide cyclic AMP (adenosine 3',5'-cyclophosphate).
Identifier: GO:0030552
Synonyms: 3',5' cAMP binding; 3',5'-cAMP binding; adenosine 3',5'-cyclophosphate binding; cyclic AMP binding
Parent terms: is a cyclic nucleotide binding; is a adenyl ribonucleotide binding; is a anion binding
Aspect: molecular function
Evidence codes: IBA biological aspect of ancestor; IEA electronic annotation

Genes annotated directly (1):
- BCY1 (cAMP-dependent protein kinase regulatory subunit): enables, IEA; IBA
